Organism: Homo sapiens
Source: miEAA, GO Annotations indirect mature

microRNAs (13):
hsa-miR-5680 hsa-miR-8485 hsa-miR-324-5p hsa-miR-3941 hsa-miR-92a-3p hsa-miR-362-3p hsa-miR-8067 hsa-miR-606 hsa-miR-25-3p hsa-miR-3680-5p hsa-miR-329-3p hsa-miR-6508-5p hsa-miR-603

microRNA set: argininosuccinate metabolic process (GO:0000053)
